Set: Prostate-hillock Cell Of Prostate Epithelium
Species: Homo sapiens
Database: Enrichr library Tabula Sapiens
Set type: marker genes of a cell type
Resource: https://tabula-sapiens-portal.ds.czbiohub.org/

Genes (100):
RPL26, KRT13, RPL9, RPL39, RPS14, S100A6, S100P, RPS27A, RPLP0, RPL38, KRT19, FAU, NACA, RPL3, PPDPF, PTMA, RPS21, GPX2, B2M, RPL14, RPL30, RPS27, ADIRF, RPS3A, RPL12,
RPS25, RPL37, TXNIP, RPL37A, RPS20, RPL35, RPS19, RPL41, PSCA, CLDN4, MT-ND3, RPL21, ELF3, GDF15, RPL18, RPS15, RPS24, EEF1A1, RPL13A, RPL11, RPL28, RPS28, RPS29, JUN, RPS5,
RACK1, RPS11, MT-ATP6, TPT1, RPS15A, RPL19, RPS4X, RPS18, FOS, MT-ND2, MT-CO3, H3-3B, DDIT4, RPL6, RPS6, MT-ND5, RPL15, RPL36, S100A11, RPS16, RPLP1, RPLP2, RPS8, RPL29, BTG2,
MT-CO2, RPL18A, RPL27A, MT-ND1, RPL35A, RPS23, MT-ND4, ID1, FTH1, RPL5, MT-CO1, RPS7, MT-CYB, RPL23A, RPS13, RPS2, RPL32, RPL8, RPL7A, RPS9, RPS3, RPL10A, HSPB1, FTL, RPL34
